Gene set: GOBP_NEGATIVE_REGULATION_OF_EXECUTION_PHASE_OF_APOPTOSIS
Species: Homo sapiens
Database: MSigDB 2026.2.Hs, GO biological process
Description: negative regulation of execution phase of apoptosis
Exact source: GO:1900118

Members (8):
- HSPD1 (heat shock protein family D (Hsp60) member 1)
- DFFA (DNA fragmentation factor subunit alpha)
- CXCR3 (C-X-C motif chemokine receptor 3)
- FZD3 (frizzled class receptor 3)
- MIRLET7B (microRNA let-7b)
- CIDEA (cell death inducing DFFA like effector a)
- MIR30B (microRNA 30b)
- BCL2L1 (BCL2 like 1)
